GO term: spindle attachment to meiosis I kinetochore
Species: Nakaseomyces glabratus CBS 138
Database: Gene Ontology annotations
Description: The cellular process in which spindle microtubules become physically associated with the proteins making up the kinetochore complex in meiosis I. During meiosis I sister kinetochores are lying next to each other facing the same spindle pole and monopolar attachment of the chromatid to the spindle occurs.
Identifier: GO:0051455
Synonyms: attachment of spindle microtubules to kinetochore involved in homologous chromosome segregation; attachment of spindle microtubules to kinetochore involved in meiosis I
Parent terms: is a attachment of meiotic spindle microtubules to kinetochore; part of meiotic metaphase I homologous chromosome alignment
Aspect: biological process
Evidence codes: IEA electronic annotation

Genes annotated directly (2):
- CAGL0D02684g: acts upstream of or within, IEA
- CAGL0J11638g: acts upstream of or within, IEA
